Organism: Rattus norvegicus
Source: Rat Genome Database disease ontology annotations
Evidence codes: ISO sequence orthology

Genes annotated directly (18):
- Csf1r (colony stimulating factor 1 receptor): ISO from ClinVar PMID:24120500
- Ryr3 (ryanodine receptor 3): ISO from ClinVar PMID:10664581
- Aspm (assembly factor for spindle microtubules): ISO from ClinVar PMID:19028728
- Spop (speckle type BTB/POZ protein): ISO from ClinVar PMID:25741868
- Atp1a2 (ATPase Na+/K+ transporting subunit alpha 2): ISO from ClinVar PMID:16088919
- Notch3 (notch receptor 3): ISO from ClinVar PMID:22639698
- Gnas (GNAS complex locus): ISO from ClinVar PMID:25741868
- Cad (carbamoyl-phosphate synthetase 2, aspartate transcarbamylase, and dihydroorotase): ISO from ClinVar PMID:25741868
- Cul4b (cullin 4B): ISO from ClinVar PMID:25741868
- Pcdh19 (protocadherin 19): ISO from ClinVar PMID:25741868
- Plat (plasminogen activator, tissue type): ISO from CTD PMID:12690208
- Atp1a3 (ATPase Na+/K+ transporting subunit alpha 3): ISO from ClinVar PMID:15260953
- Trmu (tRNA mitochondrial 2-thiouridylase): ISO from ClinVar PMID:19732863
- Abca4 (ATP binding cassette subfamily A member 4): ISO from ClinVar PMID:11017087
- Bche (butyrylcholinesterase): ISO from CTD PMID:2249680
- Foxp1 (forkhead box P1): ISO from ClinVar PMID:25741868
- Aldh7a1 (aldehyde dehydrogenase 7 family, member A1): ISO from ClinVar PMID:25741868
- Iars2 (isoleucyl-tRNA synthetase 2, mitochondrial): ISO from ClinVar PMID:25741868

Genes annotated directly: ISO from ClinVar (4):
Unc13a, Alg13, Immt, Ube2a

Further genes annotated to more specific terms (44):
- Agrn (agrin)
- Tnfrsf18 (TNF receptor superfamily member 18)
- Dars1 (aspartyl-tRNA synthetase 1)
- Spast (spastin)
- Spg11 (SPG11 vesicle trafficking associated, spatacsin)
- Fa2h (fatty acid 2-hydroxylase)
- Klrk1 (killer cell lectin like receptor K1)
- RT1-Bb (RT1 class II, locus Bb)
- Psen1 (presenilin 1)
- Cyb5r3 (cytochrome b5 reductase 3)
- Gjc2 (gap junction protein, gamma 2)
- Btd (biotinidase)
- Slc5a2 (solute carrier family 5 member 2)
- Gnb2 (G protein subunit beta 2)
- Cacna1a (calcium voltage-gated channel subunit alpha1 A)
- Dnmt1 (DNA methyltransferase 1)
- Rint1 (RAD50 interactor 1)
- Tecpr2 (tectonin beta-propeller repeat containing 2)
- Mmp2 (matrix metallopeptidase 2)
- Ptprz1 (protein tyrosine phosphatase, receptor type Z1)
- Il27 (interleukin 27)
- C3 (complement C3)
- Far1 (fatty acyl CoA reductase 1)
- Gjb4 (gap junction protein, beta 4)
- Htra1 (HtrA serine peptidase 1)
- Adgrb2 (adhesion G protein-coupled receptor B2)
- Foxp3 (forkhead box P3)
- Ctla4 (cytotoxic T-lymphocyte-associated protein 4)
- Hnrnpa1 (heterogeneous nuclear ribonucleoprotein A1)
- Herc2 (HECT and RLD domain containing E3 ubiquitin protein ligase 2)
- Ctnnb1 (catenin beta 1)
- Dnm1l (dynamin 1-like)
- Zeb1 (zinc finger E-box binding homeobox 1)
- Kif1a (kinesin family member 1A)
- Th (tyrosine hydroxylase)
- Galc (galactosylceramidase)
- Dars2 (aspartyl-tRNA synthetase 2 (mitochondrial))
- Hmox1 (heme oxygenase 1)
- Plcg2 (phospholipase C, gamma 2)
- Slc2a1 (solute carrier family 2 member 1)
- Nfkb1 (nuclear factor kappa B subunit 1)
- Il21 (interleukin 21)
- Arsa (arylsulfatase A)
- Ifnl1 (interferon, lambda 1)

Disease: Paresis
A general term referring to a mild to moderate degree of muscular weakness, occasionally used as a synonym for PARALYSIS (severe or complete loss of motor function). In the older literature, paresis often referred specifically to paretic neurosyphilis (see NEUROSYPHILIS). 'General paresis' and 'general paralysis' may still carry that connotation. Bilateral lower extremity paresis is referred to as PARAPARESIS.
Identifier: DOID:9002079
Synonyms: Brachial Paresis; Crural Paresis; Hemiparesis; Lower Extremity Paresis; Monoparesis; Muscle Paresis
Parent terms: is a Neurologic Manifestations
Child terms with annotated genes: Paraparesis (45)
